Childhood Absence Epilepsy 5
Rattus norvegicus, Rat Genome Database disease ontology annotations

Identifier: DOID:9006141
Synonyms: ECA5
Parent terms: is a childhood absence epilepsy
Evidence codes: ISO sequence orthology

Genes annotated directly (1):
- Gabrb3 (gamma-aminobutyric acid type A receptor subunit beta 3): ISO from ClinVar PMID:17576681 | susceptibility, ISO from OMIM
